Organism: Homo sapiens
Source: ChEA3 tissue library, pancreas
Content: genes co-expressed with the factor in samples of this tissue

Co-expressed genes (300):
EFNA1, BCL6, EGLN3, ELF3, BCL3, DDIT4, IL4R, PPARD, NDRG1, ZSWIM4, NBL1, PRKCD, RIPK3, ITPKC, ZC3H12A, PPP2R5B, LRP1, BDKRB2, SNX33, TMPRSS2, FAM13A, ANGPTL4, DAB2IP, CAMTA2, VILL,
DLL4, INSR, OAF, SOCS3, PFKFB3, CALCOCO1, DENND2B, UNC5CL, VEGFA, MLXIP, CRIPAK, C1R, RAP1GAP, ZNF862, ENO2, TRAK1, SPON2, LIMK2, ANKRD10, THBS2, CP, RALGDS, NECTIN4, TESK1, SDCBP2,
ZFP36L1, IFNAR2, AEBP1, TMPRSS4, SNED1, TTLL3, GORASP1, C1S, FUT3, KCTD11, PLEKHM1, ENG, HIC1, PHF1, GCKR, TBC1D2B, CAPN5, DNM2, SFRP2, SYNPO, BACE2, TSHZ2, C11orf96, MROH9, NFATC4,
SGSM3, DCAF5, C1QTNF5, KIAA1217, SLC49A3, LMO7, CDK18, CHD3, PDGFRB, LIF, AHR, ST3GAL1, ZSWIM8, SUN2, CNKSR1, TMBIM1, HTRA3, VPS39, MARK2, COL6A2, FHIP2B, NIBAN2, CNOT12, UBA7, SEMA4A,
BBS1, MTUS1, PTPRH, ABHD4, STXBP2, ZER1, LGALS9, ARHGEF40, SULT1C2, MT-ND5, SPHK1, CPT1B, MT-ND4L, UNC5B, DUOX2, RAI1, PLK3, SLC44A4, PAG1, GPX2, CEACAM5, PER1, PLXNA2, SFXN3, ECM1,
RUNX1, RP11-514P8.6, HECTD3, ZFP36, OSBPL7, PML, ARHGEF5, AGAP3, AP1G2, NFIC, RUSC2, MIB2, INHBA, DOCK6, MIDN, MAN2C1, PNPLA2, C1RL, GDI1, SHB, FOSL2, DTX1, TRAF1, AGAP9, TNS2,
ABCC3, ARHGAP1, GSDMB, SRC, SERINC2, SUSD6, PIM3, ERO1A, COL16A1, SLC35E1, SH3GLB2, ENTPD2, RARA, MUC20, IKBKB, MUC1, CTDSP1, STAT6, SEMA7A, PRSS22, PLXNA3, ARRDC1, COMP, RNF24, NBEAL2,
TICAM1, KLF6, ATG16L2, AHDC1, IGFBP5, COG7, PLEKHA6, NR4A1, ANXA11, LPCAT4, SPSB1, RP5-966M1.6, DLGAP4, MMP19, STC1, TBX6, CACNB1, MT-ND6, MYO15B, MT-ATP8, LENG8, HID1, ANKZF1, SCTR, RAPGEFL1,
PTPRM, TEP1, TOM1, MAU2, TNFRSF14, ZBTB47, PDLIM7, NUMBL, RP11-400G3.5, PARP6, RP11-807C20.2, EEIG1, ARHGAP32, HEYL, CA9, ADAM28, TMPRSS3, FER1L4, CLMN, NDRG2, TMEM259, CRTC2, ACE, CBX7, WDR91,
ADAMTS10, TRPV4, OSM, RASSF7, CYP2C9, EZH1, CTDSP2, HDAC11, GTPBP2, EPAS1, SLC38A5, DNM1, TBC1D3L, SIDT2, SLC6A8, PGCKA1, CEMIP, RP11-274B21.3, SH3PXD2A, RECQL5, BDKRB1, FAM3D, ACAP3, KDM5C, CSNK1E,
RASSF6, PHLDB1, HDAC5, TMEM184A, CDK5RAP3, TBC1D17, BCL2L15, PRRX1, GRAMD1A, PCDH12, MEF2D, MYO6, ACVRL1, PTGS2, DNAJB2, ATOSB, IL17RC, CUL9, EPS8L1, SHC2, MVP, FUT6, INAVA, MMP23B, RCN3,
TIE1, CA12, SLC39A13, LAD1, VMP1, CXCR4, ACADVL, PLEKHM1P1, SBNO2, ZMIZ2, TMC5, PTPRB, PRSS8, SFRP4, HILPDA, ANKRD36C, ARHGEF10L, TJP3, STAP2, ADAMTSL2, CDH5, MICALL2, TRIM47, APOL1, PGGHG

Transcription factor: BHLHE40 (basic helix-loop-helix family member e40)
